Cushing syndrome familial
Homo sapiens, Enrichr library Rare Diseases AutoRIF ARCHS4 Predictions

Set type: genes associated with a disease
Resource: https://amp.pharm.mssm.edu/geneshot/

Genes (200):
NACC1, ZC3H7B, SEC61A1, ESYT2, SYDE1, NPLOC4, NR5A1, MGAT4B, GANAB, TNS2, GALNT2, PPARD, PTPA, ANKRD52, SH3PXD2A, GASK1B, FDX1, UBE2Z, ABCD1, TMEM127, XAB2, MAFK, TBX3, RAB5C, ZDHHC5,
STAR, SPTBN1, NAGLU, GNS, SNX9, SQSTM1, PPP1R12C, SURF4, BTBD2, ANAPC2, MXD4, CYP11B1, AGPAT3, FOSL2, FDXR, PLXNB2, LRP1, CYP11A1, WDR81, MAP3K5, BLTP2, AKT1S1, ECE1, ATXN7L3, SBNO2,
UPF1, PLEKHM2, SDF4, INF2, CYP17A1, ZNF865, PHRF1, TLN1, TRIP10, PNPLA6, CIC, NFE2L1, INTS1, TFE3, HSD3B2, SPSB1, TICAM1, SMPD1, GAK, LAMP1, MGAT1, LONP1, RNH1, TOM1L2, MXRA7,
TNS3, EPHX1, SCAF1, FOXO4, KDM5C, DAPK3, CRTAP, RPTOR, TPCN1, CENPB, CDC42BPB, SLC12A4, CD81, LAMB2, PPP1R9B, CLUH, ANXA6, WDTC1, PRKCSH, SLC4A2, CHMP4B, RUSF1, C7, MVP, USF2,
TIMP2, DPP7, ATP2A2, CLPTM1, NOP9, APH1A, MYO9B, ATN1, ANXA11, CTSF, SBF1, PAPSS2, SEPTIN9, MAPKAPK2, TBC1D2B, ABCC1, SH3BP5L, CLCN7, CYTH3, KIF1C, OGFR, AOX1, SLC23A2, GRINA, TAOK2,
PTPN23, KLF16, SCAP, ACADVL, BAG6, SLC38A10, NUCB1, RAPGEF1, EIF4G1, MYH9, SMG5, USP19, GRAMD1B, SULT2A1, TBC1D9B, C4B, CAPNS1, FAM120A, RAB35, H6PD, FBRS, AKT1, CAMTA2, SZRD1, PPP6R1,
DNM2, CTDNEP1, RAB11FIP5, EFEMP2, LRP10, TMEM63B, SCARB1, NCOR2, MEF2D, DDR2, PRKACA, FLNA, GAA, KHNYN, ST3GAL4, SUPT6H, ESRRA, DLST, RP11-958N24.1, OGDH, FLII, CYP21A2, INPPL1, MPRIP, WDR1,
NFIC, REXO1, ZSWIM8, CCDC71, TMEM259, SLC39A7, MYO1C, GAS6, PIEZO1, ARHGEF11, PLXND1, P4HB, NIBAN2, MOGS, RRBP1, TSPAN4, NDST1, LYVE1, KCNQ1, GNB2, ACTN4, CHPF2, MINK1, HDLBP, ERF
